coproporphyrinogen oxidase activity
Rattus norvegicus, Gene Ontology annotations

Catalysis of the reaction: coproporphyrinogen III + 2 H+ + O2 = 2 CO2 + 2 H2O + protoporphyrinogen IX.

Identifier: GO:0004109
Synonyms: coprogen oxidase activity; coproporphyrinogen-III oxidase activity; coproporphyrinogenase activity
Parent terms: is a oxidoreductase activity, acting on the CH-CH group of donors, oxygen as acceptor
Aspect: molecular function
Evidence codes: EXP inferred from experiment; IBA biological aspect of ancestor; IDA direct assay; IEA electronic annotation; ISO sequence orthology

Genes annotated directly (2):
- Cpox (coproporphyrinogen oxidase): enables, IDA PMID:11079369; EXP PMID:666752; IEA; IBA; 1 more
- Rsad1 (radical S-adenosyl methionine domain containing 1): enables, IEA
